# lysosomal transport

Organism: Homo sapiens
Source: Harmonizome dataset GO Biological Process Annotations 2015
Set type: biological process

The directed movement of substances into, out of or within a lysosome. (Gene Ontology, GO_0007041)

Genes (48):
MGRN1, LAMP1, RAB7A, HOOK1, NAGPA, HGS, HGSNAT, AKTIP, GPRASP1, NEDD4, SCARB2, SNX16, SORL1, AP3M1, SPTBN5, FHIP1B, SNAPIN, ARSB, VIPAS39, AP3B1, DENND3, ANKFY1, SORT1, BECN2, VAMP7,
KIF13A, M6PR, STX8, AP1G1, ADRB2, MTM1, RAB12, SCYL2, TRAK1, USE1, CHMP5, ZFYVE16, ATG14, HOOK3, NPC1, SNX27, RILP, HOOK2, HMGXB4, CDX2, GCC2, PCSK9, RHOB

Link: http://amigo.geneontology.org/amigo/term/GO:0007041
